Organism: Homo sapiens
Source: DSigDB
Evidence: kinase inhibitor profiling, Roche panel

Targets (4):
- BLK (BLK proto-oncogene, Src family tyrosine kinase): Ki 12.5893 nM
- ERBB2 (erb-b2 receptor tyrosine kinase 2): Ki 1.58489 nM
- FYN (FYN proto-oncogene, Src family tyrosine kinase): Ki 2.51189 nM
- EGFR (epidermal growth factor receptor): Ki 6.30957 nM

Compound: Kinome_3683
